Organism: Caenorhabditis elegans
Source: Gene Ontology annotations
Aspect: biological process
Evidence codes: IMP mutant phenotype

Genes annotated directly (2):
- cyd-1 (G1/S-specific cyclin-D): involved in, IMP (results in acquisition of features of somatic gonad precursor; has input pop-1; part of gonad development) PMID:16198291
- wrm-1 (Armadillo repeat-containing protein wrm-1): involved in, IMP (occurs in Z1.a nucleus hermaphrodite; occurs in Z1.p; has input cdk-2; has input cye-1) PMID:17476329

GO term: positive regulation of asymmetric protein localization involved in cell fate determination
Any process that activates or increases the frequency, rate or extent of asymmetric protein localization involved in cell fate determination.
Identifier: GO:1904787
Synonyms: positive regulation of asymmetric protein localisation involved in cell fate determination; positive regulation of asymmetric protein localization involved in cell fate commitment; positive regulation of asymmetric protein localization resulting in cell fate commitment; positive regulation of cell fate commitment, asymmetric protein localization; up regulation of asymmetric protein localisation involved in cell fate determination; up regulation of asymmetric protein localization involved in cell fate commitment
Parent terms: is a positive regulation of protein localization; is a regulation of asymmetric protein localization involved in cell fate determination
Regulates: positively regulates asymmetric protein localization involved in cell fate determination
